Organism: Mus musculus
Source: Enrichr library ChEA 2022
Set type: target genes near binding peaks of a transcription factor in ChIP experiments
Resource: https://maayanlab.cloud/chea3/

Genes (298):
Homer3, Pabpc1, Arhgap27, Abca3, Pmp22, Dnajb6, Nfam1, C1qa, Pde9a, Tnrc6b, Cnga3, Tmprss13, Syt1, Crhr1, Cd8a, Rab11a, Jarid2, Ccdc57, Ncoa3, Fxn, Ier2, Zbtb6, Casq2, Ang, Cyld,
Atcay, Fbll1, Cdh4, Cbfa2t2, Mllt6, Sema5b, Sncb, Fbxl16, Rab12, Nav2, Polrmt, Ift27, Dlgap2, Has3, Synj2bp, Sall1, Alox5ap, Gdf15, Rnf44, Slc10a7, Ksr2, Cacng3, Sdk2, Aktip, Figla,
Endog, Tlr2, Nsd1, Ppp1cc, Nsun3, Phospho2, Srrm3, Foxk1, Padi1, Klhl3, Gtpbp3, Fitm2, Nsl1, Chgb, Psmb2, Shq1, Dst, Ctif, Slc1a4, Cyth1, Runx3, Zdhhc11, Frk, Ccnd1, Celsr3,
Anks1b, Actr2, Tgif1, Rusc2, Pou5f1, Itpk1, Csrnp1, Clip2, Galr1, Fcho1, Slc7a1, Anxa4, Prrc2b, Sidt1, Kif13b, A4galt, Fbxo28, Vim, Scube1, Begain, Smo, C4b, Ndufs4, Spop, Spmip8,
Cdh3, Pld1, Slc35f3, Dnmbp, Tnfsf11, Pde4dip, Ptpn11, Itpr3, Bcl9, Trim24, Esd, Garnl3, Usp28, Vstm2l, Tas1r3, Bsn, Crlf2, Unc5a, Nid2, Dido1, Fbln1, Cep70, Grhl3, Slc5a5, Cox6c,
Hic1, Mfap2, Vangl1, Nr1d2, Usp7, Gstt2, Col18a1, Igsf21, Tex14, Mycn, Sulf2, Hmgb1, Psmd7, Rragd, Hsp90aa1, Drd3, Kcnn1, Cdt1, Ica1l, Sufu, Anxa10, Cdh8, Ezr, Arhgap5, Cdkn2c,
Ccdc124, Qrfp, Padi3, Mon1a, Unc13a, Wac, Ppcdc, Zbtb45, Fbxo46, Phf21b, Pecr, Wwc1, Grin2a, Tmem50b, Slc2a1, Cdk12, Prg4, Celf4, Kcnh2, Ttc39b, Saxo6, Aff1, Kcnj6, Ehd4, Vrk1,
Rps19, Lenep, Fam13c, Ttc29, Got1, Pcbp1, Nkx2-5, Dym, Myo1a, Xpa, Igf2bp2, Rab11fip3, Pde8a, L1cam, Itsn2, Npy1r, Dnajc12, Timp4, Pom121l12, Rbpj, Smarcd1, Atf7ip2, Adad2, Slc31a2, Mapk8ip2,
Pnpla1, Aasdhppt, Eea1, Pole, Ubac2, Sh3rf1, Necap1, Nufip1, Slc25a3, Lypd5, Sema3e, Dpep3, Apob, Mc2r, Stmn3, Neurod2, Sulf1, Pde4a, Parp1, Rps24, Chd9, Zfyve27, Psme4, Dgkh, Hspb8,
Rrn3, Ncs1, Rab3gap2, Fgf9, Klf12, Glt1d1, Tnnt1, Rcc2, Scamp1, Ndufb7, Edn1, Tmprss6, Rnf168, Src, Foxi3, Gtf3c6, Sh3pxd2b, Ttc9b, Tspan5, Apbb1ip, Il12rb1, Cry1, Rgma, Ccr7, Cd37,
Smad6, Zdhhc1, Vamp3, Tpd52, Cyb5r4, Sgta, Thra, Slc17a9, D2hgdh, Arhgap24, Arhgef10l, Cited2, Sertad4, Pla2g4c, Sumo3, Slc35c1, Sox18, Grhpr, Clec10a, Mms22l, Clgn, Ncan, Aanat, Lmx1b, Tle3,
Trio, Otud7b, Pik3c3, Nos1, Ppm1b, Kctd15, Dclk2, Pgpep1, Myl2, Rrs1, Mtdh, Lcor, Bst2, Ldhb, Foxd3, Pou4f1, Pou3f1, Zic5, Camta1, Fads1, Mcmbp, Asl, Rnmt

Gene set: RCOR2 21632747 ChIP-Seq MESCs Mouse
Study: PMID:21632747
